Organism: Homo sapiens
Source: Enrichr library Cancer Cell Line Encyclopedia
Set type: genes highly expressed in a cancer cell line relative to other lines
Resource: https://portals.broadinstitute.org/ccle/home

Genes (265):
DGKB, SH3GL2, DLL3, BSDC1, SLCO1B1, ZNF233, GRIA1, ZSCAN23, LOC255167, LRFN5, GRIK3, RETNLB, HOXD10, ZSCAN12, ZCCHC17, LOC100507372, GPRASP1, RIPPLY3, TMEM108, HS3ST6, IGSF21, NDUFS5, TCERG1L, SCN3A, TYMSOS,
UBE2QL1, LOC400655, GRIP1, PCYT1B, INSM1, CRISP2, OSCP1, SEPTIN3, ST8SIA3, KCNJ6, AP3B2, CCKBR, CLN8, ELAVL4, RHBDL3, ZNF649, PIH1D2, GADD45G, TBCB, TRPM8, NEUROG1, LOC728392, TRIM3, ADARB2, DDX6,
SMOC2, ASXL3, CNGA4, SEC11C, ADD2, FAM167A-AS1, SALL3, PCDH11X, HMX2, GALNT9, GPR12, FGF9, EFCAB6, NEURL1, BARX1, GUSBP1, TRIT1, CALCB, EXTL3, RAPGEF4, PFKFB2, LPCAT1, KLK11, AGO1, LOC283481,
LOC100128098, TPRN, ZNF287, ZNF471, KCNH6, KLHL14, PCP4, C1orf50, HOXD13, FBLN7, PCSK2, NDST4, KCNB2, ZMAT4, CYP2C8, HES6, TBCC, RNF183, TEKT2, SCG3, DDX25, CRTAC1, NOL4, SNTG2, CBFA2T2,
SLC6A3, MYT1, CLIC6, FSIP2, DPP6, FAM3B, NPM2, LOC100507353, NKAIN2, KCNK9, SLC35A5, LOC100506433, PID1, EXO5, CDH8, GRP, CACNA1A, PVALB, LINC01551, KIF19, IRX2, MTCL3, KRT40, IQCC, AKNAD1,
CBLN2, SNAP91, TAL2, SCN2A, MYCL, SPHKAP, RIMS3, RASSF6, FNDC5, USP14, SMAD9, ABLIM2, ZNF418, ANK2, AMER2, CCDC102B, STXBP5L, RIMKLA, LOC284276, MYT1L, DDC, ST8SIA5, KCNH5, MRAP2, PLEKHB1,
PSMB2, COL22A1, UNC80, CNTNAP2, MT1G, ADAMTSL2, HCN4, KCNA1, TDH, SFTA3, NELL1, HOXD11, FBLL1, THOC1, MTMR7, STK32A, LOC440173, GNG4, ENHO, ST18, SHC2, ZNF229, RGS12, EGFL6, FGF14,
AK9, PDE6B, ASTN2, TCEAL2, ZNF397, GNAO1, KLK12, HFM1, ALX3, SOX1, ATCAY, TAGLN3, ZBTB8B, MTMR9LP, LOC100009676, LOC645321, JPH3, CXCL14, LOC100507530, FLJ22184, TMEM198, MPPED1, MS4A8, CALCA, CXXC4,
RIMS2, GABRG2, MAPK8IP2, KIF1A, GPR6, LOC100506798, ELAPOR1, LOC100652972, PEX5L, ZMYM4, PCDHA10, BEST3, HCN1, FGF21, DLL1, TAFA5, FOXJ3, PROX1, CRYBA2, SEC14L5, STX19, CD200, FGD3, CER1, CELF4,
DEUP1, PABPC5, XKR6, MTURN, MAPK8IP1, ZNF135, RIC3, SLC25A48, RPAIN, MICAL2, RIPPLY2, ASCL1, SNCAIP, FLJ40852, PLEKHG4B, GUSBP5, ESPN, GHRH, FOXP2, SIX6, ACTL6B, NKX2-1, RUNX1T1, NEUROG2, CDK5R2,
ZNF204P, DPYSL5, ELAVL3, GRK4, CCDC178, SRSF12, HOXD8, ISL1, DNALI1, BTBD17, SCNN1A, MIAT, FRS3, KSR2, EYA2

Set: NCIH209 LUNG
